Organism: Macaca mulatta
Source: Gene Ontology annotations
Aspect: cellular component
Evidence codes: IBA biological aspect of ancestor; IDA direct assay; IEA electronic annotation; ISS sequence or structural similarity

Genes annotated directly (20):
- A0A1D5QGH4: colocalizes with, IBA; IEA
- CHRM1 (cholinergic receptor muscarinic 1): located in, IEA | is active in, IDA (part of glutamatergic synapse; part of cerebral cortex) PMID:32197063; IDA (part of GABA-ergic synapse; part of cerebral cortex) PMID:32197063; IEA
- CHRNA7 (cholinergic receptor nicotinic alpha 7 subunit): located in, IEA; ISS | is active in, IBA; IEA
- CSPG5 (chondroitin sulfate proteoglycan 5): is active in, IBA; IEA
- DAGLA (diacylglycerol lipase alpha): is active in, IBA; IEA
- DLG4 (discs large MAGUK scaffold protein 4): colocalizes with, IEA | located in, IEA
- F2R (coagulation factor II thrombin receptor): located in, ISS
- GABBR1 (gamma-aminobutyric acid type B receptor subunit 1): located in, IEA | is active in, IDA (part of globus pallidus) PMID:15749345
- GABRB2 (gamma-aminobutyric acid type A receptor subunit beta2): located in, IEA; ISS | is active in, IEA
- GABRB3 (gamma-aminobutyric acid type A receptor subunit beta3): located in, IEA | is active in, IBA; IEA
- GPER1 (G protein-coupled estrogen receptor 1): is active in, IDA (part of glutamatergic synapse; part of neocortex) PMID:26941383
- KCND2 (potassium voltage-gated channel subfamily D member 2): is active in, IBA; IEA | located in, IEA
- KCNQ2 (potassium voltage-gated channel subfamily Q member 2): is active in, IDA (part of glutamatergic synapse; part of cerebral cortex) PMID:32197063
- KCNQ3 (potassium voltage-gated channel subfamily Q member 3): is active in, IDA (part of glutamatergic synapse; part of cerebral cortex) PMID:32197063
- KCNQ5 (potassium voltage-gated channel subfamily Q member 5): is active in, IDA (part of glutamatergic synapse; part of cerebral cortex) PMID:32197063
- LRRC7 (leucine rich repeat containing 7): colocalizes with, IBA
- NRP2 (neuropilin 2): is active in, IBA; IEA
- SHANK1 (SH3 and multiple ankyrin repeat domains 1): colocalizes with, IBA | located in, IEA
- SHANK2 (SH3 and multiple ankyrin repeat domains 2): colocalizes with, IBA
- SHANK3 (SH3 and multiple ankyrin repeat domains 3): colocalizes with, IBA

Genes annotated directly: located in, IEA (94):
GRIN3B FAIM2 GRIN2C TMUB1 GABRA4 HTR3B IGSF21 CHRNA9 GABRA6 GABRA3 LRRTM2 CHRM5 LRFN3 GRIK1 TAMALIN CBLN1 UTRN FMR1 CHRM4 DAG1 ZC4H2 GABRQ DMD GABRE GRIN3A
NECTIN3 GRIK4 CHRNG GABRA5 GLRA1 PCDHB13 CLSTN2 GLRA2 GRIK3 CLSTN3 PCDH8 ANK2 LRRTM3 MAGEE1 DNM2 CHRND GRIK5 TENM2 GABRG3 ANK3 CHRNB4 ASIC1 GRIN2D CHRNB2 GRM3
GLRA3 DLG2 GRIA4 DNAJA3 GABBR2 GRIA1 CHRNB1 SRGAP2 GRIK2 GABRA1 HTR3C DGKB GRIN1 CHRNA10 P2RX1 ITGB3 GRIN2A GLRA4 GRM1 GRID2IP GABRG1 GRIA3 GABRA2 ATAD1 A0A1D5QXE5
CHRM3 LRRTM1 GABRR1 GABRR2 GLRB GABRG2 SYAP1 SYNE1 CADPS2 CHRNE LRRTM4 CLSTN1 CHRM2 TRAPPC4 GRIA2 MUSK GRID2 HTR3A GRIN2B

Genes annotated directly: is active in, IBA | located in, IEA (13):
- CHRNA2 (cholinergic receptor nicotinic alpha 2 subunit)
- CHRNA3 (cholinergic receptor nicotinic alpha 3 subunit)
- CHRNA4 (cholinergic receptor nicotinic alpha 4 subunit)
- CHRNA5 (cholinergic receptor nicotinic alpha 5 subunit)
- CHRNA6 (cholinergic receptor nicotinic alpha 6 subunit)
- CHRNB3 (cholinergic receptor nicotinic beta 3 subunit)
- KCNB1 (potassium voltage-gated channel subfamily B member 1)
- KCTD16 (potassium channel tetramerization domain containing 16)
- KCTD8 (potassium channel tetramerization domain containing 8)
- LHFPL4 (LHFPL tetraspan subfamily member 4)
- LOC719678
- NSG1 (neuronal vesicle trafficking associated 1)
- RPH3A (rabphilin 3A)

Genes annotated directly: located in, IEA | is active in, IEA (5):
GABRR3 GPR158 GPR179 GRID1 RAPSN

Genes annotated directly: is active in, IEA (29):
- CLMP
- ABHD6 (abhydrolase domain containing 6, acylglycerol lipase)
- CTNNB1 (catenin beta 1)
- FLRT2 (fibronectin leucine rich transmembrane protein 2)
- GRM2 (glutamate metabotropic receptor 2)
- SLC6A6 (solute carrier family 6 member 6)
- CACNA1A (calcium voltage-gated channel subunit alpha1 A)
- RAC1 (Rac family small GTPase 1)
- PCDH17 (protocadherin 17)
- HCN1 (hyperpolarization activated cyclic nucleotide gated potassium channel 1)
- GABRD (gamma-aminobutyric acid type A receptor subunit delta)
- GNAO1 (G protein subunit alpha o1)
- GNB5 (G protein subunit beta 5)
- NAPEPLD (N-acyl phosphatidylethanolamine phospholipase D)
- EPHA4 (EPH receptor A4)
- DRD2 (dopamine receptor D2)
- ERBB2 (erb-b2 receptor tyrosine kinase 2)
- CNTN1 (contactin 1)
- TRPV1 (transient receptor potential cation channel subfamily V member 1)
- DOK7 (docking protein 7)
- CADM1 (cell adhesion molecule 1)
- EPHB2 (EPH receptor B2)
- CNTN2 (contactin 2)
- SLITRK3 (SLIT and NTRK like family member 3)
- RGS7 (regulator of G protein signaling 7)
- ERBB3 (erb-b2 receptor tyrosine kinase 3)
- DRD1 (dopamine receptor D1)
- SUSD4 (sushi domain containing 4)
- FLRT3 (fibronectin leucine rich transmembrane protein 3)

Genes annotated directly: located in, IEA | is active in, IBA (5):
CHRNA1 GABRB1 GPHN IGSF9B KCTD12

Genes annotated directly: is active in, IBA (19):
SLC8A2, SHISA7, PRRT1, KCNC3, CALY, SHISA8, KCNC1, KCNMA1, SLC8A1, SHISA6, C6H5orf47, A0A5F7ZQN8, KCNC4, SEZ6L, DBN1, SHISA9, KCNC2, KCND3, KCND1

Further genes annotated to more specific terms (61):
NETO1, CACNG3, SORCS3, ABHD17B, NLGN4X, CACNG4, ADCY1, ABHD17A, NOTCH1, LRRC4, LRRC4C, IQSEC1, PLPPR4, FGF22, GSG1L, IQSEC2, LRFN5, TMEM108, CACNA1C, DLG3, SEMA4B, NTM, CACNG7, LIN7A, LRFN2,
CACNG5, NLGN4Y, IQSEC3, RGS9, VANGL2, ATP2B2, LRFN1, C1QB, LIN7C, C1QC, KCNT1, ERBB4, NLGN2, CSMD2, LINGO3, PTPRO, CACNG2, SORCS2, CACNG8, MKLN1, NLGN1, GRM5, ELFN2, LRRC4B, LRFN4,
DLG1, MPP2, SYNDIG1, RGS7BP, SLC12A5, NETO2, CRHR1, SEMA4C, LIN7B, ADAM22, ANP32E

GO term: postsynaptic membrane
A specialized area of membrane facing the presynaptic membrane on the tip of the nerve ending and separated from it by a minute cleft (the synaptic cleft). Neurotransmitters cross the synaptic cleft and transmit the signal to the postsynaptic membrane.
Identifier: GO:0045211
Synonyms: post-synaptic membrane
Parent terms: is a synaptic membrane; part of postsynapse
Child terms with annotated genes: extrinsic component of postsynaptic membrane (3); postsynaptic specialization membrane (117)
